GO term: NAD transmembrane transport
Species: Drosophila melanogaster
Database: Gene Ontology annotations
Description: The process in which a nicotinamide adenine dinucleotide is transported across a membrane; transport may be of either the oxidized form, NAD, or the reduced form, NADH.
Identifier: GO:0035352
Synonyms: NAD membrane transport
Parent terms: is a NAD transport; is a purine-containing compound transmembrane transport; is a nucleotide transmembrane transport
Child terms with annotated genes: mitochondrial NAD transmembrane transport (1)
Aspect: biological process
Evidence codes: IEA electronic annotation

Genes annotated directly (2):
- CG7943 (uncharacterized protein): involved in, IEA
- PMP34 (Peroxisomal Membrane Protein 34): involved in, IEA
